# NRBP1

Organism: Homo sapiens
Source: miEAA, miRTarBase mature

microRNAs (78):
- hsa-miR-103a-3p
- hsa-miR-211-3p
- hsa-miR-625-5p
- hsa-miR-6783-5p
- hsa-miR-6758-5p
- hsa-miR-2467-3p
- hsa-miR-17-5p
- hsa-miR-3934-3p
- hsa-miR-20a-5p
- hsa-miR-4446-3p
- hsa-miR-4271
- hsa-miR-3202
- hsa-miR-6887-5p
- hsa-miR-6829-5p
- hsa-miR-320a-3p
- hsa-miR-3153
- hsa-miR-4779
- hsa-miR-30a-5p
- hsa-miR-149-3p
- hsa-miR-519d-3p
- hsa-miR-19b-3p
- hsa-miR-107
- hsa-miR-6837-5p
- hsa-miR-3678-3p
- hsa-miR-328-5p
- hsa-miR-513a-5p
- hsa-miR-615-3p
- hsa-miR-429
- hsa-miR-196a-5p
- hsa-miR-339-5p
- hsa-miR-6739-5p
- hsa-miR-30e-5p
- hsa-miR-7515
- hsa-miR-200c-3p
- hsa-miR-1322
- hsa-miR-27b-3p
- hsa-miR-6885-5p
- hsa-miR-5196-5p
- hsa-miR-26b-5p
- hsa-miR-6780b-5p
- hsa-miR-30b-5p
- hsa-miR-7113-5p
- hsa-miR-4725-3p
- hsa-miR-93-5p
- hsa-miR-6795-5p
- hsa-miR-4728-5p
- hsa-miR-30d-5p
- hsa-miR-375-3p
- hsa-miR-519b-3p
- hsa-miR-526b-3p
- hsa-miR-637
- hsa-miR-6077
- hsa-miR-6856-5p
- hsa-miR-4475
- hsa-miR-19a-3p
- hsa-miR-888-3p
- hsa-miR-106a-5p
- hsa-miR-7845-5p
- hsa-miR-4685-5p
- hsa-miR-200b-3p
- hsa-miR-4721
- hsa-miR-6825-5p
- hsa-miR-766-5p
- hsa-miR-30c-5p
- hsa-miR-6883-5p
- hsa-miR-519a-3p
- hsa-miR-8084
- hsa-miR-27a-3p
- hsa-miR-6733-5p
- hsa-miR-181b-5p
- hsa-miR-519c-3p
- hsa-miR-4747-5p
- hsa-miR-7106-5p
- hsa-miR-6785-5p
- hsa-miR-1184
- hsa-miR-7109-5p
- hsa-miR-106b-5p
- hsa-miR-20b-5p
